Organism: Homo sapiens
Source: Human Reference Atlas ASCT+B tables
Organ: palatine tonsil

Protein markers (5):
CD27, CD3, CD4, CD8A, FOXP3

Cell type: T cell, palatine tonsil
Located in: diffuse lymphoid tissue; tonsil T cell zone; tonsil germinal center mantle zone
